Compounds and their targets, Probes & Drugs
Organism: Homo sapiens

PD229830: RORC (biochemical pActivity 6.92)
PD062725: RORC (biochemical pActivity 7.0)
WAY-302714: RORC (biochemical pActivity 7.0)
PD231329: RORC (biochemical pActivity 7.0); AMPC (biochemical pActivity 4.0)
WAY-311706: RORC (biochemical pActivity 7.05); KMT2A (biochemical pActivity 5.2); MEN1 (biochemical pActivity 5.2)
PD232872: RORC (biochemical pActivity 7.15); TGR (biochemical pActivity 4.4); KDM4E (biochemical pActivity 4.5)
RORγt inverse agonist 13: RORC (biochemical pActivity 7.2; cellular pActivity 7.07)
PD232016: RORC (biochemical pActivity 7.35); SLC5A5 (cellular pActivity 6.72)
PD232913: RORC (biochemical pActivity 7.48); ATM (biochemical pActivity 5.6)
PD228186: RORC (biochemical pActivity 7.5); NS1 (biochemical pActivity 4.7); ALDH1A1 (biochemical pActivity 4.42)
PD230781: RORC (biochemical pActivity 7.5); NS1 (biochemical pActivity 5.0); AMPC (biochemical pActivity 4.0)
PD226773: RORC (biochemical pActivity 7.65); ALDH1A1 (biochemical pActivity 4.4); TGR (biochemical pActivity 4.6)
PD128795: RORC (biochemical pActivity 7.75; cellular pActivity 7.55); RORB (biochemical pActivity 7.19); NR1I2 (cellular pActivity 6.58)
US9598431, 3: RORC (biochemical pActivity 7.78; cellular pActivity 7.72)
PD005888: RORC (biochemical pActivity 7.7; cellular pActivity 7.7)
S18-000003: RORC (biochemical pActivity 7.89; cellular pActivity 7.54)
US9598431, 1: RORC (biochemical pActivity 7.92); RORB (biochemical pActivity 6.02)
PD128600: RORC (biochemical pActivity 8.15; cellular pActivity 7.33)
TMP778: RORC (biochemical pActivity 8.15; cellular pActivity 7.36)
BUTONATE: RORC (biochemical pActivity 8.2); LMNA (biochemical pActivity 4.45)
US9598431, 2: RORC (biochemical pActivity 8.21)
WAY-334285: RORC (biochemical pActivity 8.3)
TMP-778: RORC (biochemical pActivity 8.3)
PD232934: RORC (biochemical pActivity 8.46); KMT2A (biochemical pActivity 4.9); MEN1 (biochemical pActivity 4.9)
TMP920: RORC (biochemical pActivity 8.52)
SR1078: RORC (cellular pActivity 5.7)
W6134: RORC (cellular pActivity 6.68)
RORγt Inverse agonist 3: RORC (cellular pActivity 6.74)
Zymosterol: RORC (cellular pActivity 6.96)
ML310 Analog: RORC (cellular pActivity 7.05)
CD12681: RORC (cellular pActivity 7.72)
Vimirogant: RORC (inhibitor; biochemical pActivity 8.43; cellular pActivity 7.72)
GSK-2981278: RORC (inverse agonist, agonist; biochemical pActivity 8.49; cellular pActivity 7.82)
SR1555: RORC (inverse agonist; biochemical pActivity 6.0; cellular pActivity 5.82)
XY101: RORC (inverse agonist; biochemical pActivity 6.42; cellular pActivity 7.52)
SR2211: RORC (inverse agonist; biochemical pActivity 6.98; cellular pActivity 6.5)
AZD-0284: RORC (inverse agonist; biochemical pActivity 7.39); CYP2D6 (biochemical pActivity 5.19); IL17A (biochemical pActivity 7.77)
PD198656: RORC (inverse agonist; biochemical pActivity 8.03); KCNH2 (biochemical pActivity 4.43)
PF-06747711: RORC (inverse agonist; biochemical pActivity 8.09; cellular pActivity 8.39)
TAK-828F: RORC (inverse agonist; biochemical pActivity 8.72; cellular pActivity 8.46)
